low voltage-gated calcium channel activity
Sus scrofa, Gene Ontology annotations

Enables the transmembrane transfer of a calcium ion by a low voltage-gated channel. A low voltage-gated channel is a channel whose open state is dependent on low voltage across the membrane in which it is embedded.

Identifier: GO:0008332
Synonyms: low voltage gated calcium channel activity; low voltage-dependent calcium channel activity
Parent terms: is a voltage-gated calcium channel activity
Aspect: molecular function
Evidence codes: IBA biological aspect of ancestor; IEA electronic annotation

Genes annotated directly (2):
- CACNA1G (calcium voltage-gated channel subunit alpha1 G): enables, IBA; IEA
- CACNA1H (calcium voltage-gated channel subunit alpha1 H): enables, IEA

Genes annotated directly: enables, IBA (5):
- CACNA1A (calcium voltage-gated channel subunit alpha1 A)
- CACNA1B (calcium voltage-gated channel subunit alpha1 B)
- CACNA1C (calcium voltage-gated channel subunit alpha1 C)
- CACNA1F (calcium voltage-gated channel subunit alpha1 F)
- CACNA1I (calcium voltage-gated channel subunit alpha1 I)
